# PESAMPATOR

Organism: Homo sapiens
Source: DGIdb

Targets (4):
- GRIA1 (glutamate ionotropic receptor AMPA type subunit 1): positive modulator; ChEMBL
- GRIA2 (glutamate ionotropic receptor AMPA type subunit 2): positive modulator; ChEMBL
- GRIA3 (glutamate ionotropic receptor AMPA type subunit 3): positive modulator; ChEMBL
- GRIA4 (glutamate ionotropic receptor AMPA type subunit 4): positive modulator; ChEMBL
